GO term: steroid metabolic process
Species: Arabidopsis thaliana
Database: Gene Ontology annotations
Description: The chemical reactions and pathways involving steroids, compounds with a 1,2,cyclopentanoperhydrophenanthrene nucleus.
Identifier: GO:0008202
Synonyms: steroid metabolism
Parent terms: is a lipid metabolic process
Child terms with annotated genes: steroid biosynthetic process (60); steroid catabolic process (2); sterol metabolic process (42); brassinosteroid metabolic process (29)
Aspect: biological process
Evidence codes: IBA biological aspect of ancestor; IDA direct assay; IEA electronic annotation

Genes annotated directly (4):
- DET2 (3-oxo-5-alpha-steroid 4-dehydrogenase family protein): involved in, IEA
- DWF1 (cell elongation protein / DWARF1 / DIMINUTO (DIM)): involved in, IBA
- HSD1 (hydroxysteroid dehydrogenase 1): acts upstream of or within, IDA PMID:17074428
- VEP1 (NAD(P)-binding Rossmann-fold superfamily protein): acts upstream of or within, IDA PMID:19166903 | involved in, IBA

Further genes annotated to more specific terms (74):
- CYP710A2 (cytochrome P450, family 710, subfamily A, polypeptide 2)
- CYP708A1 (cytochrome P450 family protein)
- STE1 (sterol 1)
- HMG1 (hydroxy methylglutaryl CoA reductase 1)
- FK (Ergosterol biosynthesis ERG4/ERG24 family)
- SMO1-2 (sterol C4-methyl oxidase 1-2)
- SQS2 (squalene synthase 2)
- BAS1 (Cytochrome P450 superfamily protein)
- SQE2 (squalene epoxidase 2)
- SMO2-1 (sterol 4-alpha-methyl-oxidase 2-1)
- ASAT1 (acyl-CoA sterol acyl transferase 1)
- ST4A (sulfotransferase 4A)
- AACT1
- BIA1 (HXXXD-type acyl-transferase family protein)
- AT3G44970 (Cytochrome P450 superfamily protein)
- SQE3 (squalene epoxidase 3)
- SMT1 (sterol methyltransferase 1)
- AT2G43420 (3-beta hydroxysteroid dehydrogenase/isomerase family protein)
- CPI1 (cyclopropyl isomerase)
- CYP51G1 (CYTOCHROME P450 51G1)
- ARV1 (ARV1 family protein)
- AT5G24155 (FAD/NAD(P)-binding oxidoreductase family protein)
- LOI1 (Pentatricopeptide repeat (PPR) superfamily protein)
- UGT80B1 (UDP-Glycosyltransferase superfamily protein)
- AT4G22755 (methylsterol monooxygenase 1-3)
- SQS1 (squalene synthase 1)
- SGT (UDP-Glycosyltransferase superfamily protein)
- ATR1 (P450 reductase 1)
- BR6OX2 (brassinosteroid-6-oxidase 2)
- SQP2 (squalene monooxygenase 2)
- CYP702A3 (cytochrome P450, family 702, subfamily A, polypeptide 3)
- ACAT2 (acetoacetyl-CoA thiolase 2)
- XF1 (FAD/NAD(P)-binding oxidoreductase family protein)
- CYP702A2 (cytochrome P450, family 702, subfamily A, polypeptide 2)
- CYP724A1 (cytochrome P450, family 724, subfamily A, polypeptide 1)
- CYP72C1 (cytochrome p450 72c1)
- ATR2 (P450 reductase 2)
- CBR (NADH:cytochrome B5 reductase 1)
- CYP702A8 (cytochrome P450, family 702, subfamily A, polypeptide 8)
- CYP710A4 (cytochrome P450, family 710, subfamily A, polypeptide 4)
- SQP1 (FAD/NAD(P)-binding oxidoreductase family protein)
- CPD (Cytochrome P450 superfamily protein)
- AT5G14700 (NAD(P)-binding Rossmann-fold superfamily protein)
- CB5LP (cytochrome B5-like protein)
- CYP702A6 (cytochrome P450, family 702, subfamily A, polypeptide 6)
- SMT2 (sterol methyltransferase 2)
- AT1G73340 (Cytochrome P450 superfamily protein)
- AT2G33630 (NAD(P)-binding Rossmann-fold superfamily protein)
- ARV2 (Arv1-like protein)
- DOGT1 (don-glucosyltransferase 1)
- CYP90D1 (cytochrome P450, family 90, subfamily D, polypeptide 1)
- HYD1 (C-8,7 sterol isomerase)
- HMG2 (3-hydroxy-3-methylglutaryl-CoA reductase 2)
- 3BETAHSD/D2 (3beta-hydroxysteroid-dehydrogenase/decarboxylase isoform 2)
- DWF4 (Cytochrome P450 superfamily protein)
- ROT3 (Cytochrome P450 superfamily protein)
- DWF5 (Ergosterol biosynthesis ERG4/ERG24 family)
- AT3G02590 (Fatty acid hydroxylase superfamily protein)
- BEN1 (NAD(P)-binding Rossmann-fold superfamily protein)
- 3BETAHSD/D1 (3beta-hydroxysteroid-dehydrogenase/decarboxylase isoform 1)
- PSAT1 (phospholipid sterol acyl transferase 1)
- SMO1-1 (sterol-4alpha-methyl oxidase 1-1)
- LAS1 (lanosterol synthase 1)
- SQE6 (squalene monooxygenase 6)
- SMO2-2 (sterol 4-alpha-methyl-oxidase 2-2)
- BAT1
- BR6OX1 (brassinosteroid-6-oxidase 1)
- CYP87A2 (cytochrome P450, family 87, subfamily A, polypeptide 2)
- AT5G24750 (UDP-Glycosyltransferase superfamily protein)
- CYP710A1 (cytochrome P450, family 710, subfamily A, polypeptide 1)
- SMT3 (sterol methyltransferase 3)
- SOT12 (sulfotransferase 12)
- CYP702A5 (cytochrome P450, family 702, subfamily A, polypeptide 5)
- CYP708A2 (cytochrome P450, family 708, subfamily A, polypeptide 2)
